Organism: Homo sapiens
Source: Harmonizome dataset HMDB Metabolites of Enzymes
Set type: metabolite
Association: protein-metabolite associations by manual literature curation
Measurement: association by literature curation

Genes (34):
APOA1, APOA4, APOA5, APOB, APOC3, APOE, CD36, CEL, CES1, CETP, CPT1A, CPT1B, CPT2, DGAT1, DGAT2, LIPA, LIPC, LIPE, LIPF, LIPG, LPL, MGLL, MOGAT1, MOGAT2, MOGAT3,
MTTP, P4HB, PLB1, PNLIP, PNLIPRP1, PNLIPRP2, PNPLA3, PNPLA4, SLC27A1

Gene set: TG(18:3(9Z,12Z,15Z)/15:0/22:6(4Z,7Z,10Z,13Z,16Z,19Z))
Link: http://www.hmdb.ca/metabolites/HMDB55160
